Organism: Mus musculus
Source: MSigDB 2026.2.Mm, GO molecular function

Members (415):
Aars1, Aars2, Aarsd1, Adad1, Adad2, Adar, Adarb1, Adarb2, Adat1, Adat2, Ago2, Ago3, Ago4, Alkbh1, Alkbh3, Alkbh5, Alkbh7, Alkbh8, Ang, Ang2, Ang4, Ang5, Ang6, Angel1, Angel2,
Ankzf1, Apex1, Aqr, Ate1, B3gntl1, Bcdin3d, Bud23, Cars1, Cars2, Cdk5rap1, Cdkal1, Cmtr1, Cmtr2, Cnot1, Cnot2, Cnot6, Cnot6l, Cnot7, Cnot8, Cpsf3, Crcp, D1Pas1, Dalrd3, Dars1, Dars2,
Dbr1, Dcp2, Ddx1, Ddx10, Ddx17, Ddx18, Ddx19a, Ddx19b, Ddx20, Ddx21, Ddx23, Ddx24, Ddx25, Ddx27, Ddx28, Ddx31, Ddx39a, Ddx39b, Ddx3x, Ddx3y, Ddx4, Ddx41, Ddx42, Ddx43, Ddx46,
Ddx47, Ddx49, Ddx5, Ddx50, Ddx51, Ddx52, Ddx54, Ddx55, Ddx56, Ddx59, Ddx6, Dhx15, Dhx16, Dhx29, Dhx30, Dhx32, Dhx33, Dhx34, Dhx35, Dhx36, Dhx38, Dhx40, Dhx57, Dhx58, Dhx8,
Dhx9, Dicer1, Dimt1, Dis3, Dis3l, Dis3l2, Dkc1, Drosha, Dtd1, Dtd2, Dtwd1, Dtwd2, Dus1l, Dus2, Dus3l, Dus4l, Dxo, Ear1, Ear10, Ear14, Ear2, Ear6, Ears2, Eif4a1, Eif4a2,
Eif4a3, Eif4a3l1, Eif4a3l2, Elac1, Elac2, Elp3, Emg1, Endog, Endou, Endov, Eprs1, Eri1, Eri2, Eri3, Ern1, Ern2, Etf1, Exd2, Exog, Exosc10, Fancm, Fars2, Farsa, Farsb, Fastkd5,
Fbl, Fbll1, Fdxacb1, Fen1, Fmr1, Fto, Ftsj1, Ftsj3, Fxr1, G3bp1, Gars1, Gatb, Ggt1, Ggt5, Gtdc1, Gtpbp3, Hars1, Hars2, Helz, Helz2, Henmt1, Hnrnpa1, Hpd, Iars1, Iars2,
Ifih1, Ighmbp2, Ints11, Isg20, Isg20l2, Jmjd6, Kars1, Khnyn, Lactb2, Lars1, Lars2, Las1l, Lcmt2, Lrrc47, Marf1, Mars1, Mars2, Mblac1, Mepce, Mettl1, Mettl14, Mettl15, Mettl16, Mettl2, Mettl3,
Mettl4, Mettl5, Mettl6, Mettl8, Mov10, Mov10l1, Mrm1, Mrm2, Mrm3, Mrpl44, Mrpl58, Mtfmt, Mto1, Mtrex, Myg1, N4bp1, Nars1, Nars2, Nat10, Nob1, Noct, Nop2, Nsun2, Nsun3, Nsun4,
Nsun5, Nsun6, Nudt12, Nudt16, Nudt16l2, Nynrin, Osgep, Osgepl1, Pan2, Pan3, Parn, Pars2, Pcif1, Pde12, Pif1, Piwil1, Piwil2, Pld3, Pld4, Pld6, Pnldc1, Pnpt1, Polr1a, Polr1b, Polr1c,
Polr1d, Polr1h, Polr2a, Polr2b, Polr2c, Polr2e, Polr2f, Polr2h, Polr2i, Polr2j, Polr2k, Polr2l, Polr3a, Polr3b, Polr3h, Polr3k, Polrmt, Pop1, Pop4, Pop5, Pop7, Ppp1r8, Prim1, Prim2, Primpol,
Prorp, Prorsd1, Pstk, Ptrh1, Ptrh2, Ptrhd1, Pus1, Pus10, Pus3, Pus7, Pusl1, Qars1, Qrsl1, Qtrt1, Qtrt2, Rad54l2, Rars1, Rars2, Rcl1, Rexo2, Rida, Rigi, Rlig1, Rmrp, Rnase1,
Rnase2a, Rnase2b, Rnase4, Rnase6, Rnaseh1, Rnaseh2a, Rnasek, Rnasel, Rnaset2a, Rnaset2b, Rngtt, Rnmt, Rpp14, Rpp21, Rpp25, Rpp30, Rpp38, Rpp40, Rpph1, Rprl2, Rprl3, Rpusd1, Rpusd2, Rpusd4, Rrp8,
Rtca, Rtcb, Samhd1, Sars1, Sars2, Sepsecs, Setx, Skic2, Slfn1, Slfn14, Slfn2, Slfn3, Slfn4, Slfn8, Slfn9, Slu7, Smg6, Snd1, Snrnp200, Spout1, Supv3l1, Swt1, Tarbp1, Tars1, Tars2,
Tars3, Tdp2, Tdrd12, Tdrd9, Tert, Tfb1m, Tfb2m, Tgs1, Thg1l, Thumpd2, Thumpd3, Tmt1a, Tmt1a3, Toe1, Top3b, Trdmt1, Trit1, Trmo, Trmt1, Trmt10a, Trmt10b, Trmt10c, Trmt11, Trmt12, Trmt13,
Trmt1l, Trmt2a, Trmt2b, Trmt44, Trmt5, Trmt61a, Trmt9b, Trmu, Trnt1, Trpt1, Trub1, Trub2, Tsen2, Tsen34, Tsnax, Tsr3, Tut1, Tut4, Tut7, Tyw1, Tyw3, Tyw5, Upf1, Usb1, Vars1,
Vars2, Wars1, Wars2, Xrn1, Xrn2, Yars1, Yars2, Ybey, Ythdc2, Zbtb8os, Zc3h12a, Zc3h12b, Zc3h12c, Zc3h12d, Zcchc4

Gene list: GOMF_CATALYTIC_ACTIVITY_ACTING_ON_RNA
catalytic activity, acting on RNA
Exact source: GO:0140098
